Cell type: Oligodendrocytes, Olfactory bulb
Species: Mus musculus
Database: singleCellBase
Subtypes: Oligodendrocyte precursors
Papers: Single-Cell RNA-Seq of Mouse Olfactory Bulb Reveals Cellular Heterogeneity and Activity-Dependent Molecular Census of Adult-Born Neurons
Tissue: Olfactory bulb

Markers, PMID 30517858 (1):
Olig2
